Gene list: Noma
Species: Homo sapiens
Database: Enrichr library Rare Diseases AutoRIF Gene Lists
Set type: genes associated with a disease
Resource: https://amp.pharm.mssm.edu/geneshot/

Genes (159):
CD34, PGR, PTX3, COIL, IK, CBL, FGF2, CD2, PNP, SOX2, SIRT1, HLA-A, F2, APC, DBP, S100A8, EGF, AFP, ROCK2, CEL, IDE, TRH, INA, TYW5, AK3,
KLF4, GDA, IL15, TERT, SLC2A1, ADRB1, KIT, NODAL, POLE, TRPV1, F3, CD86, PI3, NIN, TG, CD27, NME1, PAH, MSC, CRP, CBS, ANG, IL10, RHOA, APOC2,
NANOG, C3, TTPA, ADO, ESD, BIRC5, TFAP2C, MAPK8, GAN, AK1, BAX, PIP, VEGFA, CA2, GEM, BMP2, HGF, CDKN2A, RYR2, AK4, COL18A1, RYR3, ROCK1, AIP, APOE,
IL18, NOTO, CEACAM5, SLC2A4, BAD, NRG1, CNP, RHO, CD14, CDC42, NUCLEOLIN, STAT3, RELA, AMTN, MPO, FHL2, ICAM1, ECD, GPI, CCL4, TNF, PRKN, IL3, MARS1, ARC,
CXCR4, PTGS2, ADM, EGFR, GAPDH, C7, CAD, NGF, USP9X, FOXP3, TYW3, TFAP2A, RYR1, UCP2, MYC, C2, CASP8, GFAP, PRL, TTR, POMC, ERG, ITCH, NOS2, FAS,
TGFB1, SRD5A2, CCL2, CASP9, MVD, CHIA, SP1, HP, CD4, TYW1, HEXA, ATM, TOX, HBA1, MICA, ERBB2, GAL, ADIPOQ, ALOX5, CHAD, TYR, IL5, ABO, PTS, APOB,
IL2, TAT, IL6, CASP3, SP6, ACE, AK2, PCNA, IL4
